Organism: Homo sapiens
Source: Harmonizome dataset Tabula Sapiens Gene-Cell Associations
Set type: cell type
Association: gene-cell type associations by differential expression of gene across cell types
Measurement: gene expression by RNA-seq

Genes (100):
CLEC4C EPHB1 SMPD3 KCNK17 PLD4 LILRA4 LAMP5 RUNX2 FCER1A PTCRA TTN PRPS2 TPM1 DRD4 MMP11 NREP NAPSA SIGLEC6 GHRL CUBN FXYD2 SLC8A1 CSTB RAB11FIP3 PYGM
GATM APOA1 BAMBI PBLD CRYZ ACP5 MLLT11 GZMB PFKP AKR1B1 EMC10 CLIC3 ABCG2 CRYL1 ILDR2 GCHFR HHIP PPP1R12B FDX1 TNNI2 CIB2 RIMS2 IRF8 STATH SOX4
MDH1 GBA3 DUOX1 PRSS27 SDK2 DNAJC6 SC5D P2RY14 DENND5B TET1 CRYM UPK3A PROC NAT14 PDLIM5 HILPDA TMEM88 BDH2 SHMT1 SPINK2 TPM2 TESC DNAJC12 FAM167A CCDC28B
FASN FTL ARHGAP42 TRIM24 SLITRK5 SUCLG1 TENM4 QDPR SLC16A1 LACTB2 MFSD2A TPMT EGLN3 MPPED2 SULT2A1 MAGED1 SVIL ELP5 PPP1R14A BNIP3 SPIB GAMT HAMP FMO5 KCNMB4

Gene list: Lymph_Node-plasmacytoid dendritic cell
plasmacytoid dendritic cell from lymph node associated with CL_0000784 (Tabula Sapiens)
